Organism: Homo sapiens
Source: miEAA, MNDR precursor

microRNAs (24):
hsa-let-7e hsa-let-7b hsa-mir-150 hsa-mir-145 hsa-mir-21 hsa-mir-95 hsa-let-7d hsa-mir-210 hsa-mir-17 hsa-mir-155 hsa-mir-139 hsa-mir-149 hsa-mir-328 hsa-mir-221 hsa-mir-200c hsa-mir-129-2 hsa-mir-143 hsa-mir-129-1 hsa-mir-223 hsa-mir-34a hsa-let-7c hsa-mir-10a hsa-mir-106a hsa-mir-99a

microRNA set: Diffuse large b cell lymphoma
